# TG(24:1(15Z)/18:1(11Z)/18:4(6Z,9Z,12Z,15Z))

Organism: Homo sapiens
Source: Harmonizome dataset HMDB Metabolites of Enzymes
Set type: metabolite
Association: protein-metabolite associations by manual literature curation
Measurement: association by literature curation

Genes (34):
- APOA1 (apolipoprotein A1)
- LIPE (lipase E, hormone sensitive type)
- LIPC (lipase C, hepatic type)
- PNLIPRP2 (pancreatic lipase related protein 2 (gene/pseudogene))
- PLB1 (phospholipase B1)
- CES1 (carboxylesterase 1)
- CPT1A (carnitine palmitoyltransferase 1A)
- CD36 (CD36 molecule (CD36 blood group))
- MGLL (monoglyceride lipase)
- LPL (lipoprotein lipase)
- PNPLA4 (patatin like domain 4, phospholipase and triacylglycerol lipase)
- APOE (apolipoprotein E)
- LIPF (lipase F, gastric type)
- CETP (cholesteryl ester transfer protein)
- APOA5 (apolipoprotein A5)
- PNLIPRP1 (pancreatic lipase related protein 1)
- CPT2 (carnitine palmitoyltransferase 2)
- MTTP (microsomal triglyceride transfer protein)
- DGAT2 (diacylglycerol O-acyltransferase 2)
- SLC27A1 (solute carrier family 27 member 1)
- P4HB (prolyl 4-hydroxylase subunit beta)
- LIPA (lipase A, lysosomal acid type)
- PNLIP (pancreatic lipase)
- CEL (carboxyl ester lipase)
- MOGAT1 (monoacylglycerol O-acyltransferase 1)
- APOA4 (apolipoprotein A4)
- LIPG (lipase G, endothelial type)
- MOGAT2 (monoacylglycerol O-acyltransferase 2)
- APOB (apolipoprotein B)
- CPT1B (carnitine palmitoyltransferase 1B)
- PNPLA3 (patatin like domain 3, 1-acylglycerol-3-phosphate O-acyltransferase)
- MOGAT3 (monoacylglycerol O-acyltransferase 3)
- APOC3 (apolipoprotein C3)
- DGAT1 (diacylglycerol O-acyltransferase 1)

Link: http://www.hmdb.ca/metabolites/HMDB52071
